# KEGG_GLYCOSAMINOGLYCAN_BIOSYNTHESIS_HEPARAN_SULFATE

Organism: Homo sapiens
Source: MSigDB 2026.2.Hs, KEGG legacy pathways

Glycosaminoglycan biosynthesis - heparan sulfate

Members (26):
- EXT2 (exostosin glycosyltransferase 2)
- B3GAT3 (beta-1,3-glucuronyltransferase 3)
- EXTL1 (exostosin like glycosyltransferase 1)
- NDST1 (N-deacetylase and N-sulfotransferase 1)
- B4GALT7 (beta-1,4-galactosyltransferase 7)
- NDST3 (N-deacetylase and N-sulfotransferase 3)
- XYLT1 (xylosyltransferase 1)
- B3GAT2 (beta-1,3-glucuronyltransferase 2)
- HS3ST3A1 (heparan sulfate-glucosamine 3-sulfotransferase 3A1)
- HS2ST1 (heparan sulfate 2-O-sulfotransferase 1)
- EXTL3 (exostosin like glycosyltransferase 3)
- B3GAT1 (beta-1,3-glucuronyltransferase 1)
- HS3ST2 (heparan sulfate-glucosamine 3-sulfotransferase 2)
- NDST2 (N-deacetylase and N-sulfotransferase 2)
- XYLT2 (xylosyltransferase 2)
- HS3ST1 (heparan sulfate-glucosamine 3-sulfotransferase 1)
- B3GALT6 (beta-1,3-galactosyltransferase 6)
- HS3ST3B1 (heparan sulfate-glucosamine 3-sulfotransferase 3B1)
- HS3ST5 (heparan sulfate-glucosamine 3-sulfotransferase 5)
- HS6ST1 (heparan sulfate 6-O-sulfotransferase 1)
- HS6ST2 (heparan sulfate 6-O-sulfotransferase 2)
- EXTL2 (exostosin like glycosyltransferase 2)
- GLCE (glucuronic acid epimerase)
- NDST4 (N-deacetylase and N-sulfotransferase 4)
- HS6ST3 (heparan sulfate 6-O-sulfotransferase 3)
- EXT1 (exostosin glycosyltransferase 1)

Exact source: hsa00534
